DGIdb Drug Targets 2026
Organism: Homo sapiens
Source: Harmonizome
Sets of proteins targeted by drugs by data aggregation

TETRADECANOYL PHORBOL ACETATE: PRKCD
L-888,607: PTGFR, PTGDR2
SQ-24,798: CPN1, CPB2
SCARLET RED: EHMT2
BENZOPHENONE-THIOSEMICARBAZONE: TARDBP, EHMT2
GSK-2269557: PIK3CD
FMET-MET-TYR-ALA-LEU-PHE: FPR3, FPR1, FPR2
TELOTRISTAT: TPH2, TPH1
TETRACYCLINE HYDROCHLORIDE: MRPL36, RPSA
ETHYL CAFFEATE: TTR
SB258585: HTR6
ANTAZOLINE: HRH1, CYP2D6
COMPOUND 16 [PMID: 38526960]: STAT3
SMARCA2 DEGRADER PRT7732: SMARCA4
FENOFIBRIC ACID: FABP1, CLCN1, PPARA, PPARG, PPARD
  A monocarboxylic acid that is 2-methylpropanoic acid substituted by a 4-(4-chlorobenzoyl)phenoxy group at position 2. It is a metabolite of the drug fenofibrate. (Chemical Entities of Biological Interest Ontology, CHEBI_83469)
GALANIN: GALR3, GALR1, GALR2
[11C]AZ10419369: HTR1B
COMPOUND 5 [PMID: 17618114]: TEK
COMPOUND 86 [PMID: 26982234]: SIRT2
AMPRENAVIR: TFAP2A, CYP3A5, SLCO1B1
PYROCATECHOL VIOLET: RELA
COMPOUND 7 [PMID: 37428122]: SLC13A5
HUMAN GIP(1-30)NH2: GIPR
[125I]TYR3 SMS 201-995: SSTR5, SSTR2
EPRATUZUMAB: CD22
E-2212: GLUL
[MPA1,D-TYR(ET)2,D-TIC7,AIB9]OT: OXTR
TUROCTOCOG ALFA: F8
DEGARELIX ACETATE: GNRHR
MALEIC ACID: ME3, SUCNR1, KDM4A
  A butenedioic acid in which the double bond has cis- (Z)-configuration. (Chemical Entities of Biological Interest Ontology, CHEBI_18300)
